Organism: Homo sapiens
Source: Enrichr library PFOCR Pathways 2023
Set type: genes read from a pathway figure of a published paper
Resource: https://pfocr.wikipathways.org/

Genes (89):
ARF1 ARF3 ARF4 ARF6 ARFRP1 ARL1 ARL11 ARL13B ARL14 ARL15 ARL16 ARL2 ARL3 ARL4D ARL6 ARL9 CDC42 DIRAS1 DIRAS2 DIRAS3 ERAS GEM HRAS KRAS MRAS
NKIRAS1 NKIRAS2 NRAS RAB10 RAB1A RAB1B RAB3D RAB4A RAB4B RAB5C RAB6A RAB6B RAB6C RAB7B RAB8A RAB8B RAB9B RABL2 RABL2A RABL2B RAC1 RAC2 RAC3 RALA RALB
RAN RAP1A RAP2A RAP2B RAP2C RASD1 RASD2 RASL10A RASL11A RASL11B RASL12 REM1 REM2 RERG RHEB RHEBL1 RHO RHOA RHOB RHOBTB1 RHOBTB2 RHOBTB3 RHOC RHOD RHOF
RHOG RHOH RHOJ RHOQ RHOU RHOV RIT1 RIT2 RND1 RND2 RND3 RRAS RRAS2 TRIM23

Set: PMC6089851 F1
Study: PMC6089851
